late elongation-stage spermatid
Drosophila melanogaster, FlyBase phenotype annotations (phenotypic class, or the anatomical structure affected)

A nearly fully elongated spermatid bigger than 1.2 mm length, with a needle-shaped nucleus.

Identifier: FBbt:00057002
Synonyms: needle stage spermatid
Parent terms: is a elongation stage spermatid

Genes whose perturbation gives this phenotype (2):
- CNT1 (Concentrative nucleoside transporter 1): CNT1<FD> (increased number) PMID:36105362
- scat (scattered): scat<1> PMID:27481842
